Organism: Homo sapiens
Source: Enrichr library ARCHS4 TFs Coexp
Set type: genes whose expression correlates most with the named gene across public RNA-seq samples
Resource: http://amp.pharm.mssm.edu/archs4

Genes (299):
ABHD17AP1, AC005086.2, AC073065.3, AC110926.4, AC129778.2, ACSL6, ACTG1P17, ADAMTS4, ADAMTSL3, AGO3, AKAP3, AKNAD1, ANTXRL, AP1S3, AP4S1, ASB3, BAZ2B, C15orf40, C17orf75, C2CD3, C4orf36, C5AR2, CA5A, CARD14, CBFA2T2,
CCDC112, CCDC116, CCDC40, CCNB3P1, CDK10, CENPK, CFAP144P1, CFAP221, CFAP97D1, CFAP99, CGAS, CHAF1B, CHIAP2, CHPT1, CHRNA7, CHST12, CLCC1, CMB9-22P13.1, CNKSR3, CPT1C, CTA-246H3.8, CTAGE1, CTC-550B14.1, CTD-2006C1.13, CTD-2008P7.6,
CTD-2521M24.4, CUBNP3, CYP11B1, CYP1A2, CYSLTR1, DCDC2C, DDX50P1, DFFA, DGKA, DYNC2I1, EDRF1, EFCAB11, ELOCP33, EPB41L4A, ERCC4, FAAP20, FAM153CP, FAM209B, FAM221A, FAM228B, FAM90A11, FAM9B, FAN1, FANCD2, FBXO24,
FBXO48, FGF22, FNBP1P1, FTO, GATAD1, GATD1, GEMIN6, GFOD2, GNRHR2, GOLGA6L9, GTF2H2B, GTF2H2C, GTF2IP7, GTF2IRD2, GTSF1L, GYG2P1, HCAR1, HDIP1, HERC2P5, HERC2P8, HINT1, HLA-V, HMGXB4, HSFY1P1, HSP90AB7P,
HYKK, HYPK, IFT20, IHO1, ING5, ISG20L2, IZUMO2, KCNA6, KCNG4, KCNH8, KCTD19, KIF6, KIR3DX1, KNOP1, KPNA5, LINC02210, LRMDA, LRRC37A11P, LRRC37A9P, LRRC4C, LRRC74A, LRTOMT, LYRM4, MAPKAPK5, MARCHF3,
MAS1, MCF2L2, MDM4, MEIOC, METTL2B, MGAT4C, MGC2752, MOCS3, MORN3, MOV10L1, MPLKIP, MPV17L, MROH2B, MRPS17P1, MTND2P12, MYCBPAP, NDUFV3, NEDD4, NEK5, NMNAT1, NOC2LP2, NPFFR1, NPIPB7, NPM1P17, NRG4,
NSRP1, NSUN4, NUGGC, OLA1P3, OPA3, OR2H1, OR7E94P, ORC4, ORC6, OSBPL2, OTOG, P2RX5-TAX1BP3, PAAF1, PCCA, PCDH17, PDE12, PDE4C, PEX26, PGBD4, PIWIL1, POLN, POLR2J3, POLR3K, PRM1, PRM2,
PSG10P, PSMD12P1, PTGR2, RASGEF1A, RASGRP3, RBM25, RFX4, RNASE11, RNASEH1P2, RNF148, RP1-313L4.4, RP1-97D16.1, RP11-1029F8.1, RP11-111M22.2, RP11-119H12.1, RP11-124L9.2, RP11-12A20.6, RP11-1379J22.7, RP11-153I24.5, RP11-229P13.2, RP11-244K5.6, RP11-252A24.2, RP11-286N22.8, RP11-307A17.2, RP11-318G8.2,
RP11-331G2.6, RP11-333E13.4, RP11-419C5.2, RP11-432M8.5, RP11-477G18.2, RP11-526D8.7, RP11-527L4.9, RP11-534L20.4, RP11-586D19.1, RP11-726G1.1, RP11-798K23.3, RP11-823P9.3, RP11-98J23.1, RP5-1000K24.2, RPP14, RPS24P6, RPS27P25, RPS6KA5, RSPH10B2, SAMD15, SEPTIN7P2, SFT2D2, SLC25A16, SLC35E3, SLC60A2,
SLC9A4, SPATA12, SPATA31A3, SPATA31A6, SPATA31C1, SPATA31D1, SPATA31D4, SPATA31D5P, SPATA31F2P, SPC25, SPCS2P1, SPIRE2, SPP2, SPPL2C, SPRYD4, SSMEM1, SYNJ2BP, TAC4, TAF8, TBC1D8B, TLCD2, TMCO2, TMEM116, TMEM192, TMEM266,
TMEM31, TMEM78, TP53AIP1, TRIM42, TRIM73, TRMT5, TSLIG1, TSLIG3C, TSPAN10, U51561.1, UQCC3, USP8, UTP11, VWA5B1, WDPCP, WDR12, XKR9, XPNPEP3, YIPF4, ZBTB25, ZBTB8A, ZCCHC8, ZNF154, ZNF26, ZNF268,
ZNF273, ZNF283, ZNF383, ZNF431, ZNF445, ZNF490, ZNF506, ZNF556, ZNF557, ZNF562, ZNF579, ZNF583, ZNF66, ZNF665, ZNF70, ZNF766, ZNF774, ZNF793, ZNF8, ZNF814, ZNF850, ZNF891, ZSCAN20, ZYG11A

Gene list: GTF2H2 human tf ARCHS4 coexpression
